microRNA set: GO0032924 activin receptor signaling pathway
Species: Rattus norvegicus
Database: miEAA, miRWalk GO mature

microRNAs (9):
- rno-miR-130a-3p
- rno-miR-23b-3p
- rno-miR-290
- rno-miR-30a-5p
- rno-miR-30b-5p
- rno-miR-30c-5p
- rno-miR-30e-5p
- rno-miR-34a-5p
- rno-miR-382-5p
